Astro L1-6 Fgfr3 Plcg1 (id:52)
Homo sapiens, Enrichr library HuBMAP ASCT plus B augmented w RNAseq Coexpression

Set type: marker genes of a cell type
Resource: https://hubmapconsortium.github.io/ccf-asct-reporter/

Genes (100):
COX7A1, SERPING1, LOC105376917, CYGB, MEDAG, COL6A1, EMILIN1, THBS2, TNXB, GALNT15, PLAC9, COPZ2, ISLR, SYNPO, ENPP2, FXYD1, C1R, TNS1, SH3PXD2A, DKK3, PAMR1, ACTA2, GPR17, PDGFRB, COL6A3,
LCNL1, RASL12, PTGDS, FBLN2, LAMA2, KIAA1755, PDGFRA, CSPG4, LDB2, FIBIN, AQP1, SEMA5A, TIMP3, CACNA1C, DCN, HSPB6, MRGPRF, RCAN2, SYNPO2, COL15A1, OLFM2, SPARC, ADGRL4, MXRA5, COL6A2,
ABCA8, FMOD, COL1A2, COL16A1, ADAMTS2, LGI4, IL34, DPT, PID1, TEK, PODN, TAGLN, THY1, ADAMTS5, DDR2, COL5A3, A2M, CXCL12, SGCD, DAAM2, POSTN, HSPB2, LRP1, LIMS2, LMOD1,
COL3A1, EFEMP2, HTRA1, SSC5D, ADAM33, OLFML2B, ELN, LYNX1, FAP, FNDC1, FBLN5, BGN, ANGPTL2, CLEC3B, LUM, PRRX1, NTM, CRYAB, C1S, CD248, AEBP1, LRRC32, C1QTNF5, SPARCL1, CDH11
